NONHSAG047246
Homo sapiens, miEAA, NPInter precursor

microRNAs (5):
hsa-mir-181c hsa-mir-181d hsa-mir-196a-2 hsa-mir-30c-1 hsa-mir-98
